microRNA set: translation repressor activity (GO:0030371)
Species: Mus musculus
Database: miEAA, GO Annotations indirect mature

microRNAs (53):
mmu-miR-3057-3p mmu-miR-340-5p mmu-miR-15b-5p mmu-miR-324-3p mmu-miR-136-5p mmu-miR-362-3p mmu-miR-3063-3p mmu-miR-181d-5p mmu-miR-181c-5p mmu-miR-374c-5p mmu-miR-186-5p mmu-miR-351-5p mmu-let-7b-5p mmu-miR-503-5p mmu-miR-3473a mmu-miR-670-5p mmu-miR-452-3p mmu-miR-882 mmu-miR-466h-5p mmu-miR-16-5p mmu-miR-185-5p mmu-let-7e-5p mmu-miR-669m-5p mmu-miR-181a-5p mmu-miR-3470a
mmu-miR-7b-5p mmu-miR-497a-5p mmu-miR-466j mmu-miR-425-5p mmu-miR-696 mmu-miR-132-3p mmu-miR-17-5p mmu-miR-369-3p mmu-miR-1907 mmu-miR-188-3p mmu-miR-125a-5p mmu-miR-466m-5p mmu-miR-301b-3p mmu-miR-466q mmu-miR-374b-5p mmu-miR-195a-5p mmu-miR-9-5p mmu-miR-1952 mmu-miR-30e-5p mmu-miR-1941-3p mmu-miR-322-5p mmu-miR-125b-5p mmu-miR-15a-5p mmu-let-7a-5p mmu-miR-568
mmu-miR-329-3p mmu-miR-181b-5p mmu-miR-128-3p
